NAD-cap decapping
Arabidopsis thaliana, Gene Ontology annotations

Cleavage of the 5'-NAD-cap of an RNA. The NAD-cap is present at the 5'-end of some RNAs in both bacetria and eukaryotes. While it promotes RNA stability in bacteria, it promotes RNA decay in eukaryotes.

Identifier: GO:0110155
Parent terms: is a RNA decapping
Aspect: biological process
Evidence codes: IBA biological aspect of ancestor

Genes annotated directly (1):
- AT4G17620 (glycine-rich protein): involved in, IBA
